Transcription factor: ZSCAN16 (zinc finger and SCAN domain containing 16)
Species: Homo sapiens
Database: ChEA3 tissue library, prostate
Content: genes co-expressed with the factor in samples of this tissue

Co-expressed genes (299):
ZNF184, MAGEF1, GTF2E1, ZNF879, ATPSCKMT, NCBP2, MSL3B, ZBED8, ZKSCAN4, TRMT10A, TBCA, TIMMDC1, TIGD6, COX17, NME5, EID1, MRFAP1L1, TIGD2, FAM114A2, RPS17, ACTR8, GRSF1, PDHB, TRMT10C, OLA1,
WDR53, C5orf15, RP11-163O19.8, PUS3, AGGF1, RPL6, PSMA4, MRPS9, XTBD1, PCCB, MOCS2, GFM2, NCBP2AS2, NOA1, RARS1, POC5, GNL3LP1, NACA, RPL26L1, SERF1B, C11orf98, FAF2, POLR3B, HAX1, HSPE1,
BBS7, CBX8, ZNF92, GPAM, MBLAC2, NSF, PCYOX1L, DPY30, PMPCB, MFAP1, TTC1, RP11-111K18.1, AC009237.11, COQ2, ABHD10, MRFAP1, NECAP1, EIF2A, PEX12, ENOPH1, ISOC1, GDF9, OXSM, MRPL9, CPSF3,
BBS10, BTF3, HMGB3P22, HARS2, MRPL58, SLC27A2, PSMD4, GRPEL2, GTF2H2C_2, SRPRB, KRT8P12, SPCS1, DBR1, LTAP1, MTFR1, RAB5CP2, BNIP1, ZBTB6, ZMAT2, AC010900.2, PTER, CAAP1, COPS4, PRAMEF12, SMN2,
ZNF658, MRPL1, KIFBP, HPF1, ZNF138, ZNF287, THUMPD3, RAB10, GHITM, TXNRD3, FBXO45, RTN3, ZNF232, PDCL3, PET117, TOB2P1, TRIM23, KDM1B, TMEM183A, RGS9BP, RAD17, GDI2, E2F3, PSMC2, EID2,
CSAG1, IMPDH2, NUDT12, SSB, RUVBL1, INTS7, MRPL47, ACAT1, SNRPE, RABL3, DNAJC19, TSG101, SRP14, CHCHD4, PRMT9, RPN1, MACIR, DDX1, PRKAG1, NSL1, ALAS1, ETFA, FRG1JP, STIP1, SMARCE1,
ELMOD2, RIOK2, NDUFB4, RIOX2, PARL, CDC23, RAD23B, ZBTB33, PODXL2, LSM3, FKBP3, RANBP6, C19orf73, NDUFB10, FAM120AOS, ILF2, SAP18, THNSL1, HELT, PPA1, RPL23, EEF1E1, FBXO28, PELO, TRUB1,
GLE1, DCUN1D1, FAM53A, RNF113A, CDK5, ACTL6A, GTF2A1, COQ5, ACTG1P1, ORC5, RPF1, CCDC121, TIGD3, ATP6V1F, H2AZ1, SSBP1, RPL27, FAM218A, AGA, TSFM, SMG8, RPL24, GSS, AIFM1, GTF2E2,
ZNF823, PIK3R4, MRPL51, AIMP2, MRS2, YWHAE, SWI5, RP11-530A18.1, NIFK, CAPRIN1, DLD, UMPS, LYPD8, RPS23, CCT2, MRPL45, PSMD10, CHMP2A, NKX3-2, SLC50A1, MMUT, CCT8, C5orf24, MRPS22, BEX2,
SNX2, TBCCD1, COA4, RPL19, HSF2, EEFSEC, MRPL3, MRPL35, CCDC126, MRPL40, RNF34, UBTD2, HNRNPF, RPS25, ANAPC13, THAP10, CSPG5, CCDC51, SNX4, PIERCE1, OR7E122P, ATG4A, RP11-15B17.2, TAF9, EPRS1,
NHLRC1, MIS12, ZFP1, H4C9, ATF1, COPS3, MTNAP1, UBA3, FOXD4L1, JPT1, MAGEA6, VBP1, VPS72, PPID, SDE2, PGM2, RPP40, GBA3, FMC1-LUC7L2, ABCB6, ZNF391, SEPHS1, MRPS35, VDAC1, RP11-390G14.1,
SPRTN, POLR2H, CBX1, YAE1, SRP54, ISCA1, POLR2B, RPL26, RXFP3, MRPS33, MAGEA3, PDCD2L, ALKBH2, MIER3, MICU1, TRIAP1, H3-3A, RNF6, TMX2, IDNK, MRPL22, RPL22L1, RPL29, RPL17
